Gene set: A172
Species: Homo sapiens
Database: Harmonizome dataset Achilles Cell Line Gene Essentiality Profiles
Description: A immortal human brain-derived cell line cell that has the characteristics: Human cell line derived from glioblastoma. TKG0183(Deposited from Tohoku Univ.). (Cell Line Ontology, CLO_0050637)
Set type: cell line
Association: gene-cell line associations by sensitivity of cell line to gene knockdown
Measurement: relative cell proliferation

Increased fitness (190):
AGA, FAM131B, MGMT, FOXR1, PRSS2, CRYBB2, RNF213, IK, FOXD4L4, DLAT, SLC6A16, IL2RB, AKAP14, MAGED1, HNF1B, NRL, NEFL, OR52B2, CDK11B, TSG101, RNF181, CAD, BAG6, SLC36A2, ZNF484,
UQCRC1, UQCRQ, DLX6, CLASP2, KIF13B, RNF13, GSS, TTK, IMPDH2, TFDP3, BMP5, EXOSC4, SLC2A9, ZNF207, SOD1, EHMT2, GPA33, COX11, MAX, SYT7, BCL2L1, STAT5B, PGD, PPIL4, L3MBTL4,
IVD, TNFRSF8, TPTE, KCNE4, GTF2F1, ZNF672, SYNJ2, GALNT4, MED9, FRK, ACSM1, MYB, CARS1, CDCA8, CAND1, MMP8, ARHGEF2, ANP32E, TAF1B, RANBP1, TAS2R38, AGFG1, ADH1A, AP2S1, TUBA1A,
ITGB1, IL18, U2AF2, NDUFB6, MCTP1, POLA1, CDKL4, G3BP2, LUZP4, NDST3, PSMA2, CAPN11, POC1B-GALNT4, RPGRIP1, ABCA6, CCKBR, TFPI, PEX12, BIRC2, SCAP, MTHFD1, RPP40, PCDHA11, RPS9, KCTD8,
HMGXB4, TLR4, ADSS2, TGM5, PDSS1, NUCB1, CFD, ARIH1, MRC2, LZIC, WNT10B, IQGAP1, PAX9, DHFR, COPA, RAB1B, NDUFB3, MAST2, H2BC13, SENP5, NFATC3, FUBP1, GRIA2, DLST, PLPP2,
RARA, RREB1, ALDH1A3, TBX3, HRAS, SELE, PPP2R3A, KDM1A, HMGN2, DGKB, ZNF382, HSD17B10, U2AF1L4, DHX58, NR0B2, SFSWAP, ZNF174, CDK9, TWIST1, TWIST2, NCOA4, TRA2A, CUL3, MYBL1, G3BP1,
PRDM10, ENSA, ARHGDIB, TAF11, UBTF, KIF16B, PPP1R3F, ZC3H13, NME1-NME2, SLC39A4, PRPF31, SRSF3, APOBEC3H, GLUD1, NKIRAS2, ZNF684, CDK2, KAT14, ACSL3, AADAT, ADAM12, SFXN1, TAL1, ZNF708, SNRPB2,
ANXA8L1, IGFBP5, RASA2, KISS1R, AFP, PLAGL1, ECD, LOC390877, PSMC1, P3H1, ALS2CL, PCDHA8, SSTR1, MPL, PRKAB2

Decreased fitness (188):
API5, MCTS1, KIR2DL2, F11R, FHIT, RIMS3, RHCE, ALG1, ARHGAP1, NDUFC2-KCTD14, ABCA7, ACP7, COX6B2, BBOX1, PFKFB3, PRKDC, PROC, ACADL, CCL21, PTER, RAB5B, CTTN, HLA-DQB2, CXCL16, POLDIP3,
OR3A1, PRODH, FUT8, SLC35B4, LBP, RBP2, SLC4A7, UBL7, APBB3, ARPC4, CTPS2, ELOC, KIR3DL2, RBPJ, GRIA4, FZD3, CD47, AHCYL2, APOA5, FXR2, VPS13B, IFNA5, PPFIBP1, OGG1, EED,
IFNA14, RNPEP, DPP7, RETSAT, PCDHA13, KCNJ6, INHBC, SLC35F2, ARPC4-TTLL3, CAMK1G, PCCA, RHD, TSPOAP1, COL13A1, HSD11B1L, P2RX2, PTGES3, SULF1, ZNF81, ACTR3, USP30, MS4A4A, IL27RA, ARL9, DYRK1B,
IFNA21, ALG1L2, PRKCE, HHAT, PRSS33, RPS25, PEBP1, KLRB1, ARHGAP20, AKNA, ALG1L1P, PDK2, ESCO1, TXNDC17, CYP26A1, RAB35, GPR141, RNF17, UGGT1, CDH5, PLPPR3, EBAG9, BOK, NUMB, PLEKHG3,
IKZF2, WT1, MARCO, SGPP1, PDE7B, RNF7, RBM5, DGKH, TCF19, DLK2, SIX4, ITGB3BP, PAWR, CNTF, UMODL1, OR56B1, CHRNB2, CCL19, MRM3, ELAVL2, DLX1, TTLL1, OR4D1, BMP2K, KIR2DL1,
TEX30, LTB, ALX4, MDM4, NCOA2, TEC, PRCC, KNDC1, EFEMP1, RALBP1, CERT1, PPP1R12B, PLCH1, TIMM8A, CLXN, PEDS1, PARP6, ULK2, FAM120A, GNB1L, EPS15, OR2G2, PLSCR2, SPATS2L, RARS2,
ENTPD5, TSHZ3, DDIT4, SRPRA, KCNJ10, LEP, OR5AU1, TAS2R20, NGF, ALDH7A1, ZFP91-CNTF, LRP12, PRB4, CUL9, ANK1, USP32, CLCN1, ATP1A2, RNF20, TBC1D2B, RASD2, NKX2-2, GOLGA4, ITPR3, DCLRE1B,
ACTR3B, RXFP4, ZBTB22, LOC652119, RBM26, BST2, AVIL, PCDHB9, ABCB5, PDE9A, RAC3, UGT1A5, UGT1A3
